GO term: L-galactose dehydrogenase activity
Species: Drosophila melanogaster
Database: Gene Ontology annotations
Description: Catalysis of the reaction: L-galactose + NAD+ = L-galactono-1,4-lactone + NADH + H+.
Identifier: GO:0010349
Parent terms: is a oxidoreductase activity, acting on the CH-OH group of donors, NAD or NADP as acceptor
Aspect: molecular function
Evidence codes: IEA electronic annotation

Genes annotated directly (3):
- CG12224 (uncharacterized protein): enables, IEA
- CG18547 (uncharacterized protein): enables, IEA
- CG3397 (uncharacterized protein): enables, IEA
